BH4-deficient hyperphenylalaninemia C
Mus musculus, Alliance of Genome Resources disease annotations

A tetrahydrobiopterin (BH4)-deficient hyperphenylalaninemia that is characterized by hyperphenylalaninemia, depletion of the neurotransmitters dopamine and serotonin, and progressive cognitive and motor deficits and that has material basis in homozygous or compound heterozygous mutation in the QDPR gene, which encodes an enzyme involved in the salvage pathway for BH4, on chromosome 4p15.

Identifier: DOID:0081130
Synonyms: DHPR DEFICIENCY; DIHYDROPTERIDINE REDUCTASE DEFICIENCY; Dihydropteridine Reductase Deficiency Disease; HPABH4C; HYPERPHENYLALANINEMIA, TETRAHYDROBIOPTERIN-DEFICIENT, DUE TO DHPR DEFICIENCY; QDPR DEFICIENCY
Parent terms: is a autosomal recessive disease; is a tetrahydrobiopterin (BH4)-deficient hyperphenylalaninemia; is a phenylketonuria
Evidence codes: IEA electronic annotation

Associated genes (1):
- Qdpr (quinoid dihydropteridine reductase): implicated via orthology, IEA based on QDPR (Hsa)
